microRNA set: ORC6
Species: Homo sapiens
Database: miEAA, NPInter precursor

microRNAs (4):
hsa-mir-107, hsa-mir-148a, hsa-mir-148b, hsa-mir-30c-1
